GO term: mitochondrial ATP synthesis coupled electron transport
Species: Candida albicans SC5314
Database: Gene Ontology annotations
Description: The transfer of electrons through a series of electron donors and acceptors, generating energy that is ultimately used for synthesis of ATP, as it occurs in the mitochondrial inner membrane or chloroplast thylakoid membrane.
Identifier: GO:0042775
Parent terms: is a ATP synthesis coupled electron transport
Child terms with annotated genes: mitochondrial electron transport, NADH to ubiquinone (13); mitochondrial electron transport, succinate to ubiquinone (6); mitochondrial electron transport, ubiquinol to cytochrome c (10); mitochondrial electron transport, cytochrome c to oxygen (15)
Aspect: biological process
Evidence codes: IEA electronic annotation; IMP mutant phenotype

Genes annotated directly (2):
- OCT1: acts upstream of or within, IMP PMID:38921377
- CYC1 (cytochrome c isoform 1): acts upstream of or within, IEA

Further genes annotated to more specific terms (42):
CAALFM_C103940WA, COX3a, NAD2, QCR9, COX5, QCR7, CAALFM_C101630WA, CYT1, SDH12, NAD4L, CAALFM_C108610CA, NAD1, QCR8, NUC2, CAALFM_C201690WA, SDH4, SDH1, QCR2, NAD3, NAD4, COX13, CAALFM_C602740WA, COB, QCR10, CAALFM_C108690WA,
CAALFM_CR02620CA, COX1, QCR6, COX6, CAALFM_C208650WA, NAD6, COX8, CAALFM_C703880CA, RIP1, NAD5, COX9, CAALFM_C604250WA, CAALFM_C301540WA, COX3b, CAALFM_C109020WA, COX2, COX4
